autosomal recessive axonal Charcot-Marie-Tooth disease with vocal cord paresis
Danio rerio, Alliance of Genome Resources disease annotations

A Charcot-Marie-Tooth disease type 4 that is characterized by the absence of sensory loss with an onset age of 15 to 25 years and that has material basis in heterozygous mutation in the gene encoding heat-shock 22-kD protein-8 (HSPB8) on chromosome 12q24.

Identifier: DOID:0051028
Synonyms: Charcot-Marie-Tooth Disease Type 4A, Axonal Form; Charcot-Marie-Tooth neuropathy, axonal, with vocal cord paresis, autosomal recessive; Charcot-Marie-Tooth with vocal cord paresis; CMT2 WITH VOCAL CORD PARESIS, AUTOSOMAL RECESSIVE; NEUROPATHY, AXONAL, WITH VOCAL CORD PARESIS, AUTOSOMAL RECESSIVE
Parent terms: is a Charcot-Marie-Tooth disease type 4; is a autosomal recessive disease; is a Vocal Cord Paralysis
Evidence codes: IEA electronic annotation

Associated genes (1):
- gdap1 (ganglioside induced differentiation associated protein 1): implicated via orthology, IEA based on GDAP1 (Hsa)
